# Fanconi anemia complementation group U

Organism: Rattus norvegicus
Source: Rat Genome Database disease ontology annotations
Evidence codes: ISO sequence orthology

A Fanconi anemia that has material basis in homozygous mutation in the XRCC2 gene on chromosome 7q36.

Genes annotated directly (1):
- Xrcc2 (X-ray repair cross complementing 2): ISO from OMIM; ISO from ClinVar PMID:25741868

Identifier: DOID:0111085
Synonyms: Fanconi anemia of complementation group U; FANCU
Parent terms: is a autosomal recessive disease; is a Fanconi anemia
